GO term: RNA catabolic process
Species: Candida albicans SC5314
Database: Gene Ontology annotations
Description: The chemical reactions and pathways resulting in the breakdown of RNA, ribonucleic acid, one of the two main type of nucleic acid, consisting of a long, unbranched macromolecule formed from ribonucleotides joined in 3',5'-phosphodiester linkage.
Identifier: GO:0006401
Synonyms: RNA breakdown; RNA catabolism; RNA degradation
Parent terms: is a RNA metabolic process; is a nucleic acid catabolic process
Child terms with annotated genes: mitochondrial RNA catabolic process (2); mRNA catabolic process (58); rRNA catabolic process (8); snRNA catabolic process (2); sno(s)RNA catabolic process (2); tRNA decay (8); DNA replication, removal of RNA primer (4); polyadenylation-dependent RNA catabolic process (2); RNA surveillance (20); CUT catabolic process (4)
Aspect: biological process
Evidence codes: IBA biological aspect of ancestor; IEA electronic annotation; IMP mutant phenotype

Genes annotated directly (2):
- CAALFM_C703400CA (ATP-dependent RNA helicase): acts upstream of or within, IEA | involved in, IBA
- DBR1 (RNA lariat debranching enzyme): acts upstream of or within, IMP PMID:17351132

Genes annotated directly: acts upstream of or within, IEA (7):
CAALFM_C112350WA CAALFM_C403690CA CAALFM_C602880WA RNH35 SKI2 SKI3 SUV3

Genes annotated directly: involved in, IBA (5):
CAALFM_C113770CA, CAALFM_C209180WA, CAALFM_C504260WA, RBT7, RNY11

Further genes annotated to more specific terms (61):
- GCR3 (Gcr3p)
- CAALFM_CR05160CA (uncharacterized protein)
- CAALFM_C106800WA (decapping nuclease)
- CAALFM_CR06680CA (RNA helicase)
- CAALFM_C700250CA (uncharacterized protein)
- KEM1 (chromatin-binding exonuclease)
- NOT5 (CCR4-NOT core subunit)
- MSU1 (Msu1p)
- CAALFM_C400740WA (ribonuclease P/MRP protein subunit)
- CAALFM_C305990CA (uncharacterized protein)
- CAALFM_C101160CA (exosome non-catalytic core subunit)
- CAALFM_C404870CA (uncharacterized protein)
- PIF1 (DNA helicase)
- CAALFM_C105420WA (uncharacterized protein)
- CAALFM_C209160WA (exosome non-catalytic core subunit)
- MRT4 (Mrt4p)
- CDC39 (CCR4-NOT core subunit)
- PAN3 (Pan3p)
- RRP42 (exosome non-catalytic core subunit)
- CCR4 (CCR4-NOT core exoribonuclease subunit)
- RAT1 (ssRNA exonuclease)
- CAALFM_CR09330CA (uncharacterized protein)
- PET127 (Pet127p)
- CAALFM_C100330CA (CCR4-NOT core subunit)
- CAALFM_C203550CA (uncharacterized protein)
- CAALFM_C209650WA (uncharacterized protein)
- RNH1 (Rnh1p)
- CAALFM_C402090CA (exosome non-catalytic core subunit)
- GBP2 (single-stranded telomeric DNA-binding/mRNA-binding protein)
- DCP2 (decapping enzyme complex catalytic subunit)
- CAALFM_C102850WA (uncharacterized protein)
- CAALFM_C401020CA (uncharacterized protein)
- RRP6 (exosome nuclease subunit)
- CAALFM_C701190WA (5'-(N(7)-methyl 5'-triphosphoguanosine)-(mRNA) diphosphatase)
- LSM4
- CAALFM_C206660WA (exosome non-catalytic core subunit)
- CAALFM_C603260WA (RNA-DNA hybrid ribonuclease)
- PUF3 (mRNA-binding protein)
- CAALFM_C106540CA (exosome non-catalytic core subunit)
- CAALFM_C602580WA (RNA exonuclease)
- CAALFM_C103370WA (polyadenylate-binding protein)
- SBP1 (Sbp1p)
- CAALFM_C111900CA (uncharacterized protein)
- NAM7 (ATP-dependent RNA helicase)
- NOT3 (CCR4-NOT core subunit)
- CAALFM_C403740WA (exosome non-catalytic core subunit)
- RPB7 (DNA-directed RNA polymerase II subunit)
- CAALFM_C109070WA (poly(A)-specific ribonuclease)
- CAALFM_CR08930CA (uncharacterized protein)
- CAALFM_C112480WA (uncharacterized protein)
- PAP1 (polynucleotide adenylyltransferase)
- EDC3 (Edc3p)
- DOM34
- CAALFM_C703840WA (CCR4-NOT core subunit)
- POP2 (CCR4-NOT core DEDD family RNase subunit)
- CAALFM_C109790CA (TRAMP complex RNA-binding subunit)
- MAM33 (Mam33p)
- RMP1 (Rmp1p)
- CAALFM_C105360CA (non-canonical poly(A) polymerase)
- SSD1 (mRNA-binding translational repressor)
- CAALFM_CR02550CA (exosome non-catalytic core subunit)
